Smarcad1 (SNF2 related chromatin remodeling ATPase with DExD box 1)
Mus musculus, RegNetwork

Targets (1):
Zfp42
